GO term: C-X-C chemokine receptor activity
Species: Homo sapiens
Database: Gene Ontology annotations
Description: Combining with a C-X-C chemokine and transmitting the signal from one side of the membrane to the other to initiate a change in cell activity. A C-X-C chemokine has a single amino acid between the first two cysteines of the characteristic four cysteine motif.
Identifier: GO:0016494
Parent terms: is a chemokine receptor activity
Child terms with annotated genes: interleukin-8 receptor activity (2); C-X-C motif chemokine 12 receptor activity (1)
Aspect: molecular function
Evidence codes: IDA direct assay; IEA electronic annotation; IMP mutant phenotype; NAS non-traceable author statement

Genes annotated directly (5):
- ACKR3 (atypical chemokine receptor 3): enables, IMP PMID:20388803
- CXCR2 (C-X-C motif chemokine receptor 2): enables, IDA PMID:10878382; IEA
- CXCR4 (C-X-C motif chemokine receptor 4): enables, IDA PMID:8752281; NAS PMID:9468539
- GPR25 (G protein-coupled receptor 25): enables, IDA (part of leukocyte chemotaxis; part of lymphocyte chemotaxis; part of chemokine-mediated signaling pathway) PMID:39293486; IDA PMID:40279398
- GPR35 (G protein-coupled receptor 35): enables, IMP PMID:25411203

Genes annotated directly: enables, IEA (4):
CXCR1, CXCR3, CXCR5, CXCR6

Shown not to apply (1):
- GPR35 : enables, IDA PMID:29068046; IDA PMID:29875152
